[4Fe-4S] cluster assembly
Canis lupus familiaris, Gene Ontology annotations

The incorporation of four iron atoms and four sulfur atoms into an iron-sulfur cluster.

Identifier: GO:0044572
Synonyms: 4Fe-4S cluster assembly
Parent terms: is a iron-sulfur cluster assembly
Aspect: biological process
Evidence codes: IEA electronic annotation

Genes annotated directly (2):
- NFS1 (NFS1 cysteine desulfurase): involved in, IEA
- ISCU (iron-sulfur cluster assembly enzyme): involved in, IEA
